Organism: Rattus norvegicus
Source: Reactome, Enrichment Map gene sets
Note: members projected from human orthologs

Genes (20):
- Acad8 (acyl-CoA dehydrogenase family, member 8)
- Acadsb (acyl-CoA dehydrogenase, short/branched chain)
- Acat1 (acetyl-CoA acetyltransferase 1)
- Aldh6a1 (aldehyde dehydrogenase 6 family, member A1)
- Auh (AU RNA binding methylglutaconyl-CoA hydratase)
- Bcat1 (branched chain amino acid transaminase 1)
- Bcat2 (branched chain amino acid transaminase 2)
- Bckdha (branched chain keto acid dehydrogenase E1 subunit alpha)
- Bckdhb (branched chain keto acid dehydrogenase E1 subunit beta)
- Bckdk (branched chain ketoacid dehydrogenase kinase)
- Dbt (dihydrolipoamide branched chain transacylase E2)
- Dld (dihydrolipoamide dehydrogenase)
- Echs1 (enoyl-CoA hydratase, short chain 1)
- Hibadh (3-hydroxyisobutyrate dehydrogenase)
- Hibch (3-hydroxyisobutyryl-CoA hydrolase)
- Hsd17b10 (hydroxysteroid (17-beta) dehydrogenase 10)
- Ivd (isovaleryl-CoA dehydrogenase)
- Mccc1 (methylcrotonyl-CoA carboxylase subunit 1)
- Mccc2 (methylcrotonyl-CoA carboxylase subunit 2)
- Ppm1k (protein phosphatase, Mg2+/Mn2+ dependent, 1K)

Pathway: Branched-chain amino acid catabolism
Identifier: R-RNO-70895.1
